Organism: Homo sapiens
Source: miEAA, miRTarBase mature

microRNAs (25):
hsa-miR-4752, hsa-miR-124-3p, hsa-miR-222-3p, hsa-miR-580-3p, hsa-miR-4717-3p, hsa-miR-1290, hsa-miR-8055, hsa-miR-3691-5p, hsa-miR-4455, hsa-miR-609, hsa-miR-6770-5p, hsa-miR-3911, hsa-miR-2052, hsa-miR-5589-3p, hsa-miR-29b-2-5p, hsa-miR-8056, hsa-miR-6772-5p, hsa-miR-5582-5p, hsa-miR-3167, hsa-miR-876-5p, hsa-miR-5000-5p, hsa-miR-1253, hsa-miR-376c-5p, hsa-miR-376b-5p, hsa-miR-605-3p

microRNA set: ZNF131
